Organism: Homo sapiens
Source: Enrichr library Rare Diseases GeneRIF Gene Lists
Set type: genes associated with a disease
Resource: https://www.ncbi.nlm.nih.gov/gene/about-generif

Genes (10):
- COL1A1 (collagen type I alpha 1 chain)
- CTNNB1 (catenin beta 1)
- DKK1 (dickkopf Wnt signaling pathway inhibitor 1)
- HTR1B (5-hydroxytryptamine receptor 1B)
- LRP5 (LDL receptor related protein 5)
- TCIRG1 (T cell immune regulator 1, ATPase H+ transporting V0 subunit a3)
- TPH1 (tryptophan hydroxylase 1)
- TRAPPC2 (trafficking protein particle complex subunit 2)
- TSPAN12 (tetraspanin 12)
- WNT1 (Wnt family member 1)

Set: Osteoporosis-pseudoglioma syndrome
